GO term: negative regulation of fatty acid transport
Species: Gallus gallus
Database: Gene Ontology annotations
Description: Any process that stops, prevents, or reduces the frequency, rate or extent of fatty acid transport.
Identifier: GO:2000192
Parent terms: is a negative regulation of lipid transport; is a negative regulation of organic acid transport; is a regulation of fatty acid transport
Regulates: negatively regulates fatty acid transport
Child terms with annotated genes: negative regulation of long-chain fatty acid import into cell (3)
Aspect: biological process
Evidence codes: IEA electronic annotation

Genes annotated directly (1):
- FIS1 (fission, mitochondrial 1): involved in, IEA

Further genes annotated to more specific terms (3):
- THBS1 (thrombospondin 1)
- A0A8V0YJ50
- LOC101750560 (uncharacterized LOC101750560)
